Transcription factor: ZNF736 (zinc finger protein 736)
Species: Homo sapiens
Database: ChEA3 tissue library, breast
Content: genes co-expressed with the factor in samples of this tissue

Co-expressed genes (300):
ZBTB37, USP37, UBR5, PHC3, ZNF680, ZNF623, VPS13B, PSMD10P1, PUS7L, ARID2, ATAD2B, RC3H1, ZNF250, ALG10B, MGA, PFN1P2, SHPRH, RBM12B, GEN1, ZNF252P, TRPS1, ZNF200, BRWD1, UBN2, PTGR2,
ZFYVE26, DZIP3, ZNF43, AC024560.3, MON2, ZNF480, ZNF701, TIGD1, HAPSTR1, BIRC6, SPICE1, ZNF621, ALMS1, ZNF141, MCM9, REV3L, INO80D, ZNF525, RALGAPA1, NOTCH2NLA, ZNF451, RIF1, CEP350, RANBP17, SMG1,
MDM4, DNAH14, ZNF619, ZNF562, ZNF84, ZNF107, ZNF594, GK5, ZNF493, RP11-1023L17.1, PATJ, CHD6, ADAM32, ZNF254, POLR1HASP, PDXDC2P, ZNF91, ASH1L, NBPF10, ZBTB41, HERC1, THADA, XRCC2, MYEF2, SMG1P3,
DCP2, LCLAT1, ZBED6, CCSER1, ZNF440, RP11-484L7.2, ZNF140, ZNF518A, ZNF682, REL, MED13L, ZNF681, CCDC125, DMXL2, SLC35A3, ZNF124, ZMYM2, TRIM60P18, DGKH, PPIP5K2, EDRF1, SPATA6L, WDR5B, GDAP2, ZNF138,
RP11-453N18.1, ICE2, USP6NL, ZNF28, FAM106A, ZNF460, USP34, ZNF708, TOR1AIP2, ELK4, SBNO1, B4GALNT2, GRHL2, SCAI, ZNF33A, ZNF891, NBPF19, ZFP30, DDX6, FRK, ZNF808, CIPC, SCAF11, ATR, TTC3,
NR2C2, ACVR2B, BMPR1A, ZNF280D, CEP192, RO60, MED13, ZNF224, TRPM7, CLASP2, FNIP1, PGBD2, AGO2, KANSL1L, CBX5, LRIG2, ZNF100, RNF169, XRN1, ZNF571, RTKN2, PCDHB13, BKGD, STRBP, PDXDC1,
NOPCHAP1, DDHD1, TPM3P9, FBXO22, GSTO2, GAPVD1, ZNF148, PEX1, TMEM106B, ZDHHC21, AC092881.1, SNX13, ADGRV1, WDPCP, CCDC144A, RP11-43F13.1, USF3, ATP9B, ZNF714, NAA25, PCDHA4, ERVW-1, CAPN7, DYRK1A, PHLPP2,
ALG11, RABGAP1, ANGEL2, ACAP2, MARK2P8, RBBP5, WAPL, USP15, MAPKAPK5, TIMM9P1, CCNT2, ZYG11A, DICER1, HELLS, SFT2D2, SP1, ZNF519, TCTN1, ZNF160, ZNF564, BMS1P2, SUDS3, TDRD5, BNIP3P40, RGPD5,
CCP110, INIP, ZNF780A, ZNF33B, TRNT1, CFAP69, EFHC1, ANKRD36BP2, ARSG, ZNF772, INTU, BAGE2, TMEM161B, DMXL1, EPM2AIP1, RBSN, THUMPD1, RAB3IP, DTNA, RAB11FIP4, MLYCD, CPSF6, DGKE, ARFGEF1, AMZ1,
PARD6B, TAOK1, ASB4, MYO9A, N4BP2L2, STK3, NPAT, NSD1, ORC4, FSIP2, ZNF37A, ZNF765, TAS2R64P, HELZ, PPP1R15B, FAM241A, PRR14L, PTBP2, RNF103, PMS2, IQANK1, OCLN, ZNF799, FANCD2, HACD3,
SATB1, MPHOSPH9, AC000367.1, INTS6, ZC3H11A, ATF7IP2, RP11-437B10.1, PTPN4, MMS22L, KIF27, ZNF514, KLHL28, TAS2R13, LRBA, TOGARAM1, MTCO1P1, RAB21, CDC42EP3P1, VPS54, RP5-1049G16.4, VPS13D, NF1, CDKL5, BRCA2, ZDHHC17,
TBC1D32, RPAP2, SPATA31G1, SYNE2, HTN1, MAP3K1, RP11-225N10.3, TTF2, HLTF, VCPIP1, RP11-767L7.2, FBXW2, FMN1, RP11-553D4.2, VPS8, CLN5, APOL4, PPP6R3, TBC1D5, ATG2B, ZNF417, EXOSC6, ZNF780B, RBM15, RP11-767L7.1
